Set: LOVO
Species: Homo sapiens
Database: Harmonizome dataset Klijn et al., Nat. Biotechnol., 2015 Cell Line Gene Expression Profiles
Description: A immortal human colon-derived cell line cell that has the characteristics: CEA-producing colon adenocarcinoma. Back up culture of ECA2739. Cell growth is slow. (Cell Line Ontology, CLO_0050632)
Set type: cell line
Association: gene-cell line associations by differential expression of gene across cell lines
Measurement: gene expression by RNA-seq

High expression (685):
INO80, SLC25A3, RPLP0, CEP83, KIZ, EPS8, MTFMT, LIN54, PLBD1, AFG2B, IFNGR1, FAM131B, AKAP19, CDK7, FBXO38, PHB2, AHCYL2, ANKS6, LOC100507507, SLC60A1, ZWILCH, MCCC2, TRIM7, KDM3B, NDUFAF1,
CS, MRPL42, INTS14, CCNG1, HNF1A, SLC8B1, CSTF2T, PRDM4, MRPS27, NUP37, SUGCT, TMCC3, ANKRD19P, TRIM69, YARS2, RPL13A, GPBP1, SGPP2, RPL22L1, NDUFA9, ATP5F1D, RPS12, SFSWAP, BMP4, PGAM5,
TRMT11, PPARGC1B, HOMER1, RPL4, UQCRC2, RABGGTB, CCNI2, TEX10, C9orf85, RASL11A, TMEM161B, PRELID2, KLF5, LARP1, ALKBH2, ATP5F1B, COQ2, SNRPF, NFKBIA, CSNK2A2, SLC12A2, PA2G4, TUBGCP4, SMKR1, KLF3,
PAK6, ABHD10, ICOSLG, NABP2, PCBP2, PTBP3, CYFIP1, FOXO1, STRAP, UQCRC1, HINT3, TRABD2A, RPUSD2, NCOA7, UTP15, RPS17, EEF1A1, UBE3C, NPM1, TBCA, PPP1R12B, NOP16, ZNF777, TCF12, AQR,
DLEC1, ZC3H12A, EIF4B, BTF3, SNORD139, NFKB1, TCF20, PPP1CC, FXN, COX7C, ETV7, PLAC8, KCTD14, DELE1, LARP4, TRIAP1, RSPH1, F12, MAPKAPK5, ARHGAP11A, COX5A, SAV1, NDUFB10, RPL3, MT-TP,
RPLP1, NFE2L3, THAP4, PUS1, CHDH, BHLHE41, HSDL2, CCNB2, GRPEL2, CYSTM1, PARP12, ZBED3, SMIM15, SLC18B1, IL32, SLMAP, ARIH2, DCP1A, COQ3, CYP3A7, AMN, GCC2, FASTKD1, ELOVL7, LRRC1,
GFM2, MAP3K8, LOC100507546, USP8, NPAS1, SEC24B, PRELID1, YBX3, TBC1D30, ATRIP, KGD4, SLIRP, TWNK, MXD3, URGCP-MRPS24, CTBP2, RPS29, TCOF1, MTIF2, CCDC59, AAAS, FBXO6, SNORD51, SRRM3, RPP25,
LTB, RAN, MRPS24, DDX11-AS1, GCN1, IL17RB, DLD, RLIG1, HAUS2, NPM3, DCLRE1A, CCT2, PRDM12, TMEM106B, PFDN5, LRPPRC, VIPR1, STOML2, FAABTP, EEF2, PDE8A, MT-TF, UST, MDH2, GSKIP,
SNORD34, BBC3, LARS2, MUC3B, LAD1, IRAK2, SETD9, ADCK2, RPL10A, IPO11, HSD17B4, RPL26, LAMA2, LCTL, KRTCAP3, OTUD4, RSL24D1, RCC1, WBP11P1, SNHG29, NUP107, ETHE1, METAP1, NAP1L1, HSPA9,
METAP2, MGAT4B, KANK3, USP3, GTF2H3, ETFA, POLR1D, TMEM33, PRPS2, LTA4H, ZCCHC8, IQGAP2, C1QBP, MAPKAPK5-AS1, COPS2, CNOT2, ABHD17C, PREP, HMGXB3, TMEM52, PTPN9, MLXIPL, TBK1, PNPT1, PWP1,
AVL9, STOX1, AMD1, ALDH2, IDH3A, ADAP2, SNORD42A, PMPCB, RNF145, LETM1, INPP1, RREB1, SPON1, IMP3, ST7-AS1, THG1L, SINHCAF, PPP3CA, LRRK1, MLEC, TLN2, RNF41, NAA25, RPS5, MUC3A,
CDC42EP1, DIS3L, ATP6V1E2, PUS7L, HMMR, RIMKLB, NOA1, CACNB4, KCNQ4, PDE8B, RPL21, ASS1, RPS2, NUDT8, PSTPIP2, NOX1, RASGRF2, ATP5MF, SLK, NADK2, CHMP2B, PAQR5, ZSCAN29, MFHAS1, ZNF581,
RPS9, SNAI1, LETMD1, HIBCH, SLTM, QARS, NUDT19, SLC7A7, SHROOM3, TNIP1, ZNF354A, FCHO2, TOMM22, GNB1L, KNL1, MSH3, PHLDB2, GMDS, DGLUCY, ATP5MC3, IPO8, AGMAT, TRAP1, UTP20, SLC25A6,
CNNM4, ANAPC5, IER3, ACTR3B, MRPS35, MYO5C, CRTC3, PLEKHH1, GTF2A2, C1orf226, LRP6, GCHFR, SERINC5, UQCRQ, OGDH, GTF2IRD2P1, RAB21, NOSTRIN, CARMIL1, NOP2, ADGRB2, SMPDL3B, IDH3B, CDKN3, RPS14,
FAM169A, SEC11A, ZNF774, PTPN11, PHETA2, NDUFA12, FASTKD2, GNAL, FUBP1, RFX3, DNAJC22, PSME1, RTN4IP1, YTHDC2, SLC9A3-OT1, TICRR, EPB41L4A-AS1, CXCL16, HSPA4, NAB1, TYRO3, NUB1, UBE3A, EFNA2, SYT2,
SNX13, TSEN2, COX7B, PTP4A2, KNSTRN, PUS7, TMPO, WDR36, TXNRD3, EIF3L, MNS1, PEX5, AKAP1, SNRPA, STEAP1, SUPV3L1, SUCLG1, TFCP2, TRIM2, ACTMAP, TMEM74B, FERMT1, RPS16, KLF3-AS1, SDHB,
NR2C1, SNORA53, EMC4, ASIC1, TAF7, FOS, DUSP16, SNORA68, RPL27A, HSPD1, RPS13, RPS27A, DIMT1, DNAJA4, FRMD3, GPHN, ZNF770, GSTK1, MAP2K5, REPS1, TCERG1, SPPL3, LOC642423, EEF1B2, HACD3,
ATP5ME, FKBP11, SFXN4, MYL5, SHANK3, FUT4, SNORA27, DIS3, CARNMT1, SNORD49B, LOC100506071, KLHL23, SNHG3, AFAP1L1, PPTC7, POLR3E, TRMT10C, DNAAF4, PRXL2B, TBL1XR1, RPS23, IWS1, RBM27, DDX47, LMBR1L,
RPL23A, CLPX, MTHFD1L, ATP5F1A, NRARP, CIAO2A, MRRF, NDUFAF2, COCH, GSTO2, C14orf93, HEXB, GEMIN4, RPL6, CLPB, S100A14, GTF2IRD1, EIF2AK4, PHOSPHO2-KLHL23, ARPP19, TSFM, RPL32, SFXN1, GATAD1, COXFA4L3,
ABHD11, TSR1, PPM1J, SOCS2, RAVER2, ISOC1, NMB, CCDC112, GSTM4, NKD2, GOLGA2P7, PTPN13, TRAF3, MYO5B, SNHG5, BZW2, PLCL2, KDM2B, SEMA4G, CCDC51, RNF8, PPP3CA-DT, GATAD2A, ACHE, GEMIN5,
ACAT1, EPOP, TSLIG3B, MRPS17, GPR35, NDUFC1, CAMLG, GRPEL1, HLCS, PCBD1, NUP42, ATP5MF-PTCD1, SLC37A1, NFKB2, LOC440300, RPL13AP5, OAS3, IPO5, ODR4, ACAA2, CHAC1, NOP10, PRORP, CCNB1IP1, ETV6,
STEAP2, TNFRSF1B, CMTM4, CD9, GABPB1-IT1, DENND11, MAP3K21, SERPINB1, GSTP1, RPS19, GTPBP10, ZFP36L2, LOC100506548, TEAD4, TTLL13, SORD, BRI3BP, RAB35, CTDSPL, NT5DC3, DUSP2, CIB1, RPL14, CHP1, EFNA3,
ZFC3H1, ZNF783, POLR3B, RXYLT1, LYSMD2, ZNF384, RPS25, PELI1, USP10, RCHY1, PLLP, BEND3, POU6F1, TBL3, ENTR1, SNORA52, L2HGDH, GCH1, CENPW, SLC35G1, TRAPPC2L, RASGRP1, LOC100508408, CHCHD10, SH3D19,
SMAGP, SOD2, CIB2, RACK1, EEA1, CDC42SE2, MYB, STAT5A, TICAM1, ANXA11, USP12, TMEM253, HPSE, ENC1, VPS37B, IMMT, BEND7, AEN, B4GALNT3, NMU, AFG3L2, ALDH1B1, RBM3, ZNF321P, UBE2N,
CNOT6, LRRC57, CAND1, GOT1, SRPK1, SLC68A1, SNORA51, RAD51, MRPL16, DTWD1, DNAAF5, MDS2, PMM2, SLC30A3, DDX23, LOC100128979, RSL1D1, ITGAM, SNORD16, PTGES3, DAZAP1, APPL2, WBP11, DNTTIP2, ST7,
AXIN2, RPL18A, TYW3, RARRES1, CLN6, RAP1GAP2, SRRM1, DNAJC11, FAM120A2P, C12orf57, MT-TE, SNORD20, KITLG, MIOS, LAMP3, CEP152, FAT1, NR3C2, GSAP, TLE3, BAZ2A, EBP, CHPT1, COX4I1, AMIGO1,
RPL29, SNHG4, ZNF800, RAB11A, DNAAF4-CCPG1, BLOC1S6, PDZD8, RIMKLA, DDX46, CEP72, ESPN, SDHA, C1orf174, ZNF664, ACADS, BUD23, EIF2A, RPL41, PPIF, SPAG1, EHF, GPR3, MRPL37, BAIAP2L2, MCM3AP,
ATF1, ACRBP, MAT2B, TCAIM, COG5, NOPCHAP1, BCLAF1, NKAIN1, RPL31, MRPL22

Low expression (881):
BAG6, CAPRIN1, LRRC46, ZBTB3, KNOP1, LMAN1, TMEM254, LOC100506282, DNAJC8, ZNF234, ZNF26, CLASP2, ZNF230, ZNF226, MSL3, FRG1BP, PRKACA, ZNF419, SSH2, ZNF84, ZNF235, FAM228B, ZNF225, TOGARAM1, LTN1,
TMEM254-AS1, AP1M1, TRIM46, GJA9, GCNA, ZNF45, THAP8, RNF20, C2orf76, CATSPERH, LOC100134091, ZNF772, ZNF675, RNF224, MYH7B, TTC28, ZNF846, ZNF417, LOC341056, CNPY4, ZNF264, RNF146, ZNF543, UBE2W, RPRD2,
TBCC, TMEM151B, TEX22, DOLPP1, SNORD6, ZAN, SNAPIN, ZNF211, ZKSCAN4, EXOC8, PPOX, ZNF2, MED29, MIR590, ZNF268, ZNF547, MIR4746, MARF1, PXMP4, ACTL10, GNL1, MECP2, TOP6BL, CHD6, ABCB6,
ATP6AP1, TOX4, MAN1B1, MYO15A, MRPL53, BGLAP, ZNF546, SPRED3, FAM161B, ZNF17, GALNT2, ZNF250, ZNF227, MED20, STRADA, CILP2, ZNF140, UVRAG, ZNF221, GPHRA, DDX27, GRIK5, RFX1, MAPK7, IL11,
ZNF224, APPBP2, DMAP1, IFT122, ARRDC1-AS1, DPP3, LOC100379224, PRKAR1A, PBXIP1, ZSCAN22, CATSPERE, ACOT8, RND2, LOC100506753, CENPBD1P, MC1R, SUMO1P3, TNFRSF6B, NUDT16L1, LOC652276, PKD1L2, ZFPL1, RIPOR3, RABEP2, ZBTB43,
SLC34A3, HSF1, SENP7, AURKC, IFFO1, BNIP3L, CUL7, FRA10AC1, MIR4653, B2M, PBDC1, DZANK1, ALKBH6, RNASEH2C, TXNDC9, CCDC154, TERF2IP, LINC00235, NME4, PPP6R3, BAD, KDM8, PDCL3P4, GOSR2, YIPF1,
ZNF780A, ZFAT, AP2A1, PRKAR2A-AS1, ZNF493, LEMD2, ZNF513, LOC646214, C20orf204, ZNF707, TMEM222, CARD8, ZNF573, AGFG2, NINL, MAP3K3, ABCD1, LOC100288778, BRSK1, USP27X-DT, C1orf50, LRRC69, WBP2, TBC1D5, ARMCX3,
LIN37, ZNF404, SNORD62B, LOC100506639, H2AC6, HYLS1, ZNF749, LOC286437, ZNF223, VLDLR, ZNF526, B3GAT3, LINC01134, BLOC1S3, SMAP1, PTPN1, MARCHF7, PRPF3, EMC3, PGS1, ARID4B, FBXL9P, ZNF551, AJM1, EIF2AK3,
CFAP251, IFT70B, PLIN5, LRRC17, SCUBE3, DYRK1B, TAS1R3, RAB41, NICN1, ZNF254, RTF2, CABP7, TP53I13, KRT10, MMP24, PMM1, GCDH, FTCD, CYTH2, CEP63, TCP10L, PDZD2, OGG1, FUNDC2, SNAI3-AS1,
ZBTB6, PIAS3, PJA2, PMVK, ZNF432, GJC2, ROGDI, TBC1D17, TBCK, LENG1, RBM4B, SFXN5, SRGAP2B, TRIP12, WFDC3, FLJ42351, FKBP3, PPP1R7, H2BC21, RCBTB2, GALR2, CLIP3, NAGK, KIAA0825, ZNF10,
RO60, CCDC183, SKIC3, ZNF805, SELPLG, ARMCX6, CAPN11, ATF6B, G2E3, RNY5, DCLRE1C, GGN, YPEL5, KCTD9, H2BC5, ERCC2, PRDM2, ERICH6, CNEP1R1, ENTPD3-AS1, SNORD69, KAT7, KLHL41, C19orf38, MRTFA,
ZNF821, ZNF200, ABHD8, LOC389831, AMPD1, RUMY4, FANCF, TNKS2, NCOA3, VIRMA, RAB3GAP2, DNAJB2, MCTP1, BTF3L4, GMEB2, SPAG4, SRGAP2, PIP4P2, UCP3, GUSBP1, IFT70A, ERMP1, STEEP1, TRIQK, ZNF274,
SLC24A5, LMAN2L, CHM, RCOR3, ITFG1, GSDMA, ITGAL, ZMAT5, SPACA6, SUCO, TOM1, ZNF32, LSM12, SEL1L, MIR3198-2, GPR137C, MRPL47, AOX1, ZACN, GREP1, INPP5B, EOLA2, MAP7D1, C16orf86, NPB,
ZNF281, PCIF1, VCF1, GLYR1, SMAD5-AS1, MAGED1, CARF, ZNF484, GCNT7, VKORC1, ZNF764, MEF2D, CRTC1, MIAT, SELENOT, FBRS, AP4S1, PGAM2, CAMK1, LOC100128164, RING1, MOB3A, KAT5, CLK1, POTEF,
ZNF91, DEMA1, DNAI7, AKR1B1, SERTAD3, HDAC8, WDFY2, ZNF436, RNF5, ZNF658, GNRH1, GRIPAP1, KCTD21-AS1, SLFNL1, FAM87B, AP2M1, PIP5KL1, OSER1-DT, PLIN4, ZNF564, UBE4B, LOC100506354, NAGS, RPS15AP10, CCDC159,
DDA1, LOC100510710, TZMP1, EVI5L, LOC100130157, CHST5, LINC00847, LOC100505870, PEX6, WDPCP, CNBD2, CLDND1, CYSRT1, RSF1, HSPA1L, CFAP58, SLC25A42, HEXIM2, FBXO30, ZNF444, EVL, TACR2, SERHL, MIR4641, LOC100132215,
PIN1, LOC100505991, ARAF, EIF2B4, ZNF585A, NHLRC4, ERVK13-1, UCK1, ZNF625-ZNF20, ZNF687, TMEM59L, RABL2A, SLC35F5, SCAND1, STARD7-AS1, RBBP7, SNX21, PLIN2, CKAP5, SYNJ1, PTPRN, QTMAN, RAB4B, ACAD9, UGP2,
TBCB, ZNF557, TCEANC, MIA-RAB4B, SLC26A5, LOC100506207, H1-2, RIT1, USP32, H3-5, GGCX, COMMD1, PEX13, ZNF776, ZNF100, SYVN1, GBA1LP, CC2D2A, SEPTIN1, WDR54, LOC100130746, LOC100093631, PHC3, SLC2A4RG, SRP9,
CCND3, CEP97, ACYP2, H2BC20P, CYB5R1, ITGB2, RABAC1, ZNF500, PCYOX1L, LGALS1, GLDC, COQ6, RBM42, MYLK4, LIN7C, TMPRSS9, LOC100287049, GNE, OPA3, ZSWIM3, ADAM8, GASK1B, EHBP1, TTC13, GLIDR,
STAMBP, H3C2, PEX19, HYI, ZNF654, KYAT1, NUBPL, POLE4, NR1H2, RNF114, MBD5, ADCY10P1, ANAPC13, MOSMO, SMG9, AKAP11, PEA15, CCNT2, SHARPIN, CYBC1, ZNF20, PSMD10, SNIP1, PROSER3, SUN2,
COG6, CBX5, KDM3A, CHRNA10, SEC14L1, DNTTIP1, ERVK3-1, GGPS1, WBP1, FAM217B, NFE2L1, OSGEP, TIAM1, RAC3, CFAP61, MIR4750, RTL10, IKBKG, ZNF446, ZNF292, ZNF708, DNAAF8, CIDECP1, FAM3A, M1AP,
ZNF559, FBXO42, RIOK3, C2orf68, CCDC7, LRTM3, KLHL20, TMEM91, MOCS3, DDAH2, ARHGAP33, ZNF177, ATOSB, BRD3OS, RBKS, SPINDOC, HDAC6, DCAF15, ZMYND12, SANBR, HSPB1, GPR75, HOMER2, TMEM219, RSPRY1,
PPP1R10, PEX11B, TMEM79, EPCIP-AS1, VPS35L, GRAMD1A, ARFGAP2, NBDY, TMEM40, ROBO1, CABLES2, TMEM185A, ST3GAL3, TSTD3P, ZKSCAN8P1, ZSWIM1, ZNF449, FP6628, DCTN3, C4B, SCARNA27, KIAA0586, KCTD21, PSMC1, AIDA,
CHD9, ZNF791, GPRASP1, SLC16A4, LAMP2, PRAF2, ATOSA, ASB16-AS1, MYO1G, CDH26, CHID1, C1QTNF3, ELMO2, APIP, PDCD10, KRT10-AS1, SMPD1, ZNF559-ZNF177, RPL13P5, AEBP1, GPR179, ZSCAN20, INAFM1, JMJD1C-AS1, GPAA1,
SIRPA, SPHK2, ALDH16A1, PGBD2, SPATA31H1, NEXN-AS1, GMPPB, CSTF3, ZNF599, ABCF1, ZFAT-AS1, CARHSP1, ELMOD3, SNX16, CFAP184, STYX, ZNF286B, TMEM86B, GCNT2, SPATA32, DCUN1D3, SIDT2, CMTM3, LOC100147773, PRR11,
SKA2, TMEM231, PHF20, TNFRSF10C, ATE1OSP, METTL23, CCDC62, PAF1, BRMS1L, TPT1-AS1, SCNN1D, ZNF841, ATP6V1G2, LOC646471, DISP1, MCRIP1, CACFD1, TMEM175, CTBP1-DT, SLC38A12, IFI27L2, SLC25A44, CCDC88B, KCTD7, ATL3,
HEATR5B, ZSCAN12, TM4SF19-DYNLT2B, PHLDB3, LSM14B, PRSS53, MIR4751, LOC100132356, C4A, FAM168A, SLC35A2, RBM15, TLR9, PSKH1, DSTNP2, NKIRAS2, GPRASP2, TSPAN10, SNX12, ABCC11, BOLA3-DT, ARHGAP30, B3GNT9, PNKP, ZBTB34,
LOC729603, DNASE1L1, ACTR1A, ZNF853, IDS, ARFRP1, KBTBD3, MSH2, SNRPGP15, GPR62, EXOC7, CLDN20, CZIB, TCEA2, SNORD5, AQP1, UNC79, CRYZL1, POFUT2, HDGFL3, RHOBTB2, SLC4A1AP, YIPF4, GLB1L, ABL2,
PODNL1, DNAH17, RSPO1, ZNF19, TRIM17, PPP1R3F, FUZ, CSNK1D, GPNMB, OPA1, P3H1, IMMP1L, GBA1, RASAL2-AS1, SNX32, UBXN7, MCL1, FBLN1, SIPA1, EDEM3, ZNF34, RGS5, PPP1R2B, DNAJC4, AP5Z1,
IDH1-AS1, ACAP2, ABHD15, TTLL11, DOP1B, MIR671, ZNF784, G6PD, SNX29, ZNF512B, E2F1, TCF19, DNAJB5, MACF1, ZNF436-AS1, MIR3610, RAB30, SNORA61, ZNF329, TOGARAM2, PARD6G-AS1, C6orf89, DTNBP1, LYST, ENG,
CDIP1, IQCK, ASH1L, FRMD4A, ZNF814, STK36, CRIP2, CCDC183-AS1, CNST, ARB2A, TMUB2, LOC100506472, ZNF517, H2AC15, OSTM1, LOC100130547, MUSTN1, KATNAL1, SPEF1, TRIM62, CDK9, ANTXR1, ZNF75A, PTGR1, ARHGEF18,
HAP1, ZNF718, HSPH1, ZNF189, GPSM3, PCCA, HLTF, MAPK3, NAALADL1, RFLNB, KIFAP3, LOC100133039, FERMT3, CBLB, ASB16, ROM1, YPEL1, SLF2, ZGPAT, ENO4, ZER1, GNB4, NDRG4, MXD1, ZCWPW1,
SKIC2, C4B_2, KDM5B, PIGM, PHF1, ARMCX5-GPRASP2, GLI4, TAF1B, SPARCL1, CNIH4, MIR637, KCP, GRINA, NRXN2, IL18BP, GNPAT, VMA21, FHAD1, IRGQ, CA5B, ATF6, TFPT, LOC100287497, METTL22, STAT5B,
SLC39A13, CCDC148, DRC9, SCLT1, PPP1R3E, PHF19, H2BC12, TRPC4AP, CCDC137, H2BC11, NRM, EOLA1-DT, HCG27, MRPS14, GPATCH1, UPF3A, MIR1304, LRRC27, SCOC-AS1, MORC2-AS1, MYPOP, HMG20B, NRBP1, HSPB6, MIR3618,
SSC5D, RLIM, CFL1, PLIN3, FARSB, LEPROT, C2orf42, ASH1L-AS1, SEC22B, FKBP10, ISY1-RAB43, GDI1, SCAMP3, PPP1R3D, NRSN2, NCOA5, ELK1, TCP11L1, CUTA, PIGS, MXRA8, SDE2, BBS10, ITGAE, POTEJ,
LOC100128416, ZSWIM8-AS1, LOC441242, ACP2, LOC100129215, ZC3H7A
